RNA polymerase core enzyme binding
Caenorhabditis elegans, Gene Ontology annotations

Binding to an RNA polymerase core enzyme, containing a specific subunit composition defined as the core enzyme.

Identifier: GO:0043175
Parent terms: is a RNA polymerase binding
Child terms with annotated genes: RNA polymerase II complex binding (22); RNA polymerase III core binding (1); RNA polymerase I core binding (1)
Aspect: molecular function
Evidence codes: IEA electronic annotation

Genes annotated directly (1):
- rpap-2 (Putative RNA polymerase II subunit B1 CTD phosphatase rpap-2): enables, IEA

Further genes annotated to more specific terms (24):
- cdc-73 (Cell division cycle protein 73)
- cids-1 (CID domain-containing protein 1)
- cids-2 (CID domain-containing protein)
- ctr-9 (RNA polymerase-associated protein CTR9)
- dao-5 (Nucleolar protein dao-5)
- elof-1 (Transcription elongation factor 1 homolog)
- gls-1 (Germline survival defective-1)
- gtf-2E1 (HTH TFE/IIEalpha-type domain-containing protein)
- gtf-2E2 (Transcription initiation factor IIE subunit beta)
- gtf-2F1 (Transcription initiation factor IIF subunit alpha)
- leo-1 (RNA polymerase-associated protein LEO1)
- mafr-1 (Repressor of RNA polymerase III transcription MAF1)
- mdt-8 (Mediator of RNA polymerase II transcription subunit 8)
- nrd-1 (CID domain-containing protein)
- pafo-1 (RNA polymerase II-associated factor 1 homolog)
- pcf-11 (CID domain-containing protein;Polyadenylation and cleavage factor homolog 11)
- rpb-5 (DNA-directed RNA polymerases I, II, and III subunit RPABC1)
- rtfo-1 (RNA polymerase-associated protein RTF1 homolog)
- sig-7 (Peptidyl-prolyl cis-trans isomerase sig-7)
- spt-4 (Transcription elongation factor SPT4)
- tbp-1 (TATA-box-binding protein)
- uad-2 (Chromo domain-containing protein)
- uvs-1 (UV-stimulated scaffold protein A homolog)
- wac-1.1 (WW domain-containing protein)
